Organism: Caenorhabditis elegans
Source: WormEnrichr library GO Biological Process GeneRIF Predicted zscore
Set type: genes predicted for the term from their co-expression with genes already linked to it

Genes (200):
aak-1 aars-2 air-1 algn-8 algn-9 ani-1 apc-17 athp-1 B0511.12 bath-30 bath-44 bltp-2 C09D4.4 C16C10.1 C16C8.12 C27C12.3 C27F2.7 C32D5.10 C48B4.9 C50E3.5 catp-6 ccz-1 ced-3 ced-7 chin-1
cku-70 clh-5 clk-2 cmtr-1 cmtr-2 cogc-3 cpb-3 cpna-3 crml-1 cyk-3 D1044.6 dagl-2 dcaf-1 depd-5 dgk-4 dna-2 dock-11 dog-1 drp-1 duo-1 duo-3 dyci-1 edc-3 efa-6 ego-1
ehbp-1 eif-2A F26F2.7 F37A4.1 F45F2.10 F55A11.7 F55A12.5 F56C9.3 F59A3.2 fbxa-197 fsn-1 gck-2 gex-3 gex-5 gld-3 glp-1 gmps-1 gras-1 gtbp-1 H04D03.2 haf-2 him-1 hira-1 hpo-40 hrpk-2
ikke-1 ilcr-2 ima-2 ing-3 ints-1 ints-2 ipla-6 K05C4.4 K11H3.4 K12D12.5 let-711 lotr-1 lst-4 lst-6 M01E5.3 M01F1.8 mask-1 meg-1 meg-2 met-2 mex-5 mina-1 mip-2 mre-11 msh-6
mtm-6 mut-7 nefr-1 nfi-1 nmy-2 nos-1 nos-3 npp-10 npp-12 npp-14 npp-3 npp-6 npp-9 oops-1 orc-4 parg-1 pas-1 pgap-1 pie-1 pig-1 pigg-1 plp-1 polq-1 pos-1 psme-4
puf-8 R02F2.4 R05H10.3 R06C7.2 R07B7.2 R119.1 rad-51 rad-54.L ran-3 rga-3 rmh-1 rpn-1 rpn-5 rpt-1 rpt-5 rrf-3 rtel-1 samp-1 sel-11 set-14 skr-17 smc-4 smc-5 smc-6 snpc-4
spn-4 spr-5 supr-1 T14B4.1 T16G12.6 T21B10.3 T24B8.7 taf-2 tbc-20 tdpt-1 top-3B trcs-2 trr-1 tsen-54 uba-1 ucp-4 unc-40 usp-4 vacl-14 vbh-1 vpr-1 vps-15 vps-16 vps-35 vps-8
W02D9.4 wago-1 wago-4 wee-1.3 wrn-1 xnd-1 xpd-1 xpo-3 Y32B12B.4 Y37H2A.12 Y50D4C.6 Y57A10A.31 Y59A8B.21 Y73B6BL.23 Y82E9BR.19 zim-3 zipt-11 zipt-7.1 ZK524.4 ZK688.5 znf-236 ztf-8 zwl-1 zyg-11 zyg-9

Gene list: cell migration involved in gastrulation (GO:0042074)
